Gene list: PMC4935551 F2
Species: Homo sapiens
Database: Enrichr library PFOCR Pathways 2023
Study: PMC4935551
Set type: genes read from a pathway figure of a published paper
Resource: https://pfocr.wikipathways.org/

Genes (18):
ALDOA, ALDH1A1, FLNB, PLIN2, FBP1, IDH3A, DGAT2, FH, BHMT, APOOL, PLIN3, ALDOB, MDH1, PKM, IDH1, APOC1, GPD2, CS
